SMAD4 (SMAD family member 4)
Homo sapiens, ChEA3 tissue library, pancreas

Content: genes co-expressed with the factor in samples of this tissue

Co-expressed genes (300):
KLHDC10, ZNF24, FEM1B, ZFYVE9, UBR3, CAPN7, GOLM2, AFTPH, TNKS, RPRD1A, USP38, CSDE1, PJA2, CLCN3, VPS54, TBC1D9, KIDINS220, SMAD5, TRAPPC8, FNDC3A, ECPAS, RANBP2, PAFAH1B1, G3BP2, COPB1,
EPB41L5, RANBP6, ARPP19, ATP6V1B2, PPP1CB, DMXL1, PRKAR1A, TNKS2, ZRANB1, LEMD3, TMEM263, RAB3GAP1, DNAJC3, ZFP28, POLR2B, SLC7A2, RPS6KA3, UFL1, RCAN3, GFPT1, MTMR3, NR3C2, AFF4, RAB33B, LIG4,
SEC22B, NECAP1, ZBTB41, XPR1, SPOPL, PNMA8A, ZNF510, FRS2, SLC25A46, ENPP4, COG3, ZMYND11, ZDHHC2, DHX40, USO1, CDS2, NUDT12, DCTN4, MTMR6, BTBD3, USP47, EIF4B, KIAA0232, ZDHHC21, IL6ST,
APPBP2, SUCO, VWA5A, WDR7, ZZZ3, DOP1A, EAF1, ATF6, TMED8, PDZD8, BLTP1, ARCN1, SLC39A9, SELENOI, STAM2, MSANTD4, TMED7, PEG3, MYO1B, PAM, PPP4R2, USP34, FBXO21, HIPK3, ATMIN,
SPART, RAB3GAP2, LMAN1, SSR1, PRRC1, ZBTB6, HCFC2, KLHL9, SNX13, SCARB2, UBL3, ATP6V1A, CAND1, MACO1, DENND11, SYT11, SERINC1, WDR47, AKAP11, BPNT2, ELMOD2, MFAP3, TMEM167B, AP1G1, GPRASP3,
DNAJC6, GCNT4, SLC30A9, COG6, MGAT4A, SKIC3, EFL1, SEC24D, FHIP2A, DUSP16, UFM1, ZNF252P, RRAGD, TAPT1, FNIP2, ATF2, STXBP5, GABRB3, MEGF9, CPNE3, SLC2A13, FAM169A, EDEM3, SYT4, MED23,
RAD23B, IBTK, PRDM4, HOOK1, PTAR1, TM9SF2, ARL1, CDC42, ATXN7L3B, ATG2B, CASD1, GNS, PNMA2, TMEM132D, TRIM23, FBXL5, MAP2K4, CLDN12, EXOC8, LPGAT1, FBXO3, CNOT7, APPL1, TP53BP1, SMARCA5,
FAM135A, EIF2AK3, SLC9D1, ZHX1, SPIN1, NRCAM, ZDBF2, CLTC, IFT70A, GSR, GPRASP2, EPM2AIP1, ABCD3, MAP3K2, LONRF1, PPP2CB, ANKRD13C, SOCS5, TMEM170B, PGM3, NAP1L3, SEL1L, HIPK1, LMBRD2, NCKAP1,
LYSMD3, ELL2, FAM171B, MARCHF7, FOCAD, MIGA1, RNF6, THUMPD3, SCAMP1, LNPK, ATP10D, SECISBP2L, DENND4C, HEATR5B, MAP7, MTMR7, KLHL2, SNX25, ZNF468, INPP5F, YTHDF3, RNF180, CERS6, TUNAR, CHRNB2,
SIM1, CHUK, ETNK1, MIB1, CPD, PKD2, CPE, ARFGEF2, NBEA, MAP2, FBXO38, FBXO30, PPM1H, EXD2, SLC71A1, TSPYL5, KDM4C, FAM47E-STBD1, METTL14, ZNF518B, PANK3, MAP3K4, TOP2B, SAMTOR, SLC39A6,
NOL4, DIP2B, UBE2W, SOS2, LONRF2, RAB39B, BRAF, TMEM167A, UBR1, ZBTB10, GPRASP1, ZDHHC17, EGLN1, ZNF697, UNC119B, ANKEF1, DIRAS2, XKR7, ATP9A, ZIK1, PARM1, DYRK1A, NEBL, CYB561D1, RYBP,
ZNF322, ARFGEF3, KCNB2, PTBP3, FAM135B, COPB2, FAM8A1, EPC2, TMOD2, EPB41L3, ENSA, CHM, SIK2, ZFR, CACNA1B, CNTN1, PPM1L, ZNF197, GABARAPL1, ZNF770, PPP1R15B, TRPM7, DUSP3, USP9X, ARFGAP3
